Organism: Danio rerio
Source: Alliance of Genome Resources disease annotations
Evidence codes: IEA electronic annotation; TAS traceable author statement

Associated genes (1):
- alx1 (ALX homeobox 1): implicated, TAS PMID:23059813; TAS (uw2016) PMID:32914578 | implicated via orthology, IEA based on ALX1 (Hsa), Alx1 (Mmu)

Disease: frontonasal dysplasia 3
A frontonasal dysplasia that has material basis in homozygous mutation in the ALX1 gene on chromosome 12q21.
Identifier: DOID:0081047
Synonyms: ALX1-RELATED CONDITION; FND3; FRONTONASAL DYSPLASIA - SEVERE MICROPHTHALMIA - SEVERE FACIAL CLEFTING SYNDROME
Parent terms: is a autosomal recessive disease; is a frontonasal dysplasia; is a intellectual disability; is a microphthalmia; is a cleft palate; is a Hypertelorism
